HXT1
Saccharomyces cerevisiae, YeastEnrichr library PPI Hubs BioGRID 2018

Set type: interaction partners of the named gene

Genes (60):
- ARF1 (Arf family GTPase ARF1)
- ATG1 (serine/threonine protein kinase ATG1)
- BAP2 (branched-chain amino acid permease BAP2)
- BFR1 (Bfr1p)
- CMR1 (Cmr1p)
- COT1 (metal cation transporter COT1)
- DED1 (DEAD-box ATP-dependent RNA helicase DED1)
- DHH1 (DExD/H-box ATP-dependent RNA helicase DHH1)
- DIP5 (dicarboxylic amino acid permease)
- DOP1 (Dop1p)
- ELO2 (fatty acid elongase ELO2)
- ELO3 (fatty acid elongase ELO3)
- ERG11 (sterol 14-demethylase)
- FMP45 (Fmp45p)
- FTH1 (Fth1p)
- FTR1 (high-affinity iron permease FTR1)
- GSF2 (Gsf2p)
- GTT1 (bifunctional glutathione transferase/peroxidase)
- HNM1 (Hnm1p)
- HSP30 (Hsp30p)
- HSP82 (Hsp90 family chaperone HSP82)
- HXT1 (hexose transporter HXT1)
- HXT2 (hexose transporter HXT2)
- KEX1 (serine-type carboxypeptidase)
- MID2 (Mid2p)
- MMM1 (ERMES complex subunit MMM1)
- MUP1 (Mup1p)
- PDR12 (ATP-binding cassette multidrug transporter PDR12)
- PDR5 (ATP-binding cassette multidrug transporter PDR5)
- PLM2 (Plm2p)
- PMC1 (calcium-transporting ATPase PMC1)
- QDR2 (cation transporter)
- RFS1 (flavodoxin-like fold family protein)
- ROD1 (Rod1p)
- RPN1 (proteasome regulatory particle base subunit RPN1)
- RPN10 (proteasome regulatory particle base subunit RPN10)
- SDS23 (Sds23p)
- SEC4 (Rab family GTPase SEC4)
- SFK1 (Sfk1p)
- SHR3 (Shr3p)
- SLY1 (syntaxin-binding protein)
- SNA3 (Sna3p)
- SNA4 (Sna4p)
- SND3 (Snd3p)
- SNQ2 (ATP-binding cassette transporter SNQ2)
- SSA1 (Hsp70 family ATPase SSA1)
- SSB1 (Hsp70 family ATPase SSB1)
- TCB3 (Tcb3p)
- TOR1 (phosphatidylinositol kinase-related protein kinase TOR1)
- TOR2 (phosphatidylinositol kinase-related protein kinase TOR2)
- TPO1 (polyamine transporter TPO1)
- TPO2 (spermine transporter)
- TPO3 (spermine transporter)
- TVP15 (Tvp15p)
- UBC
- VAC8 (protein anchor VAC8)
- VTC4 (Vtc4p)
- WHI3 (mRNA-binding protein WHI3)
- YET1 (Yet1p)
- YVH1 (tyrosine protein phosphatase YVH1)
